NCIH460
Homo sapiens, Harmonizome dataset CCLE Cell Line Gene CNV Profiles

Set type: cell line
Association: gene-cell line associations by copy number variation of gene across cell lines
Measurement: copy number variation by microarray

High copy number (218):
NSMCE4A, RNF8, ORM1, SYCE1, SPRNP1, SCART1, CYP2E1, GTF2H2, LOC647859, PKD1P1, NAIP, MYOM2, GUSBP9, MIR3134, LINC00977, RRN3P1, NOMO3, NBEAP1, GOLGA8A, RMND5A, RNF103-CHMP3, YY1AP1, HSPA6, MIR1233-1, MIR1233-2,
MARVELD2, FCGR3A, FCGR2A, MIR1208, GNAO1-AS1, LOC283856, CDH11, MIR3935, CPNE2, CETP, NLRC5, HERPUD1, SLC12A3, LINC00922, CES5A, MIR138-2, HSPA7, CCDC102A, POLR2C, DOK4, COQ9, CCL17, CIAPIN1, CCL22, CX3CL1,
MT1F, MT1B, MT1IP, MT1X, MT1H, MT1G, NUP93, MIR1207, KIFC3, FCGR2C, APOOP5, MT3, MT4, ADGRG5, AMFR, NUDT21, BBS2, OGFOD1, MT1A, MT1L, MT1E, MT1M, MT2A, MT1JP, MT1DP,
SNORA70C, FCGR3B, PSME3IP1, TRIM32, ARL2BP, RSPRY1, MIR1206, SPMIP8, KATNB1, USB1, MMP15, ZNF319, CFAP263, CFAP20, GNAO1, ETV1, DRC7, CNGB1, SETD6, NDRG4, GINS3, SNORA50A, SNORA46, SLC38A7, PLLP,
PRSS54, CSNK2A2, ADGRG3, PRR5, ADGRG1, GOT2, MIR1205, CNOT1, TMEM208, FBXL9P, ELK2AP, CDH8, ENKD1, C16orf86, GFOD2, ZFP90, SLC12A4, DPEP2, DDX28, DPEP3, CTRL, CDH3, CES4A, MIR548W, MATCAP1,
HSF4, NOL3, FBXL8, EXOC3L1, E2F4, TRADD, ELMO3, MIR328, B3GNT9, PHAF1, CES2, CES3, CA7, PDP2, FAM106C, CIAO2B, RRAD, CDH16, AGRP, RIPOR1, ACD, PARD6A, CARMIL2, CTCF, TANGO6,
DUS2, THAP11, NUTF2, EDC4, NRN1L, PSKH1, PSMB10, LCAT, CENPT, TSNAXIP1, CDH1, CBFB, USP32P1, SLC9A5, FHOD1, PLEKHG4, SLC7A6OS, PLA2G15, SMPD3, SLC7A6, NFATC3, ESRP2, PRMT7, NAE1, CCDC144A,
HSD11B2, CDH5, LINC00920, RANBP10, TK2, KCTD19, CMTM2, CMTM3, CMTM1, CKLF, CKLF-CMTM1, DAZ1, TPPP3, ZDHHC1, ATP6V0D1, BEAN1, PVT1, BCORP1, TXLNGY, KDM5D, TTTY14, LRRC36, TERB1, UTY, MIR3680-1,
MIR3680-2, USP9Y, DDX3Y, CMTM4, DYNC1LI2, GYG2P1, TMSB4Y, NLGN4Y-AS1, NLGN4Y, MIR1204, TSPY1, TSPY8, FAM197Y5, FAM197Y2, TSPY3, TSPY4, TTTY15, PRR5-ARHGAP8

Low copy number (152):
MARCKSL1, HDAC1, DDC-AS1, FIGNL1, APOBEC3H, APOBEC3G, APOBEC3F, CBX7, LOC100130849, NUPR2, CHCHD2, PHKG1, CCT6A, SNORA15, DKFZp434L192, LOC650226, SUMF2, PSPH, NIPSNAP2, MRPS17, ZNF713, FKBP9P1, DDC, SEC61G, VSTM2A,
VSTM2A-OT1, POM121L12, LINC01446, HPVC1, CBX6, LOC400927, DDX17, DMC1, KDELR3, FAM227A, CBY1, TOMM22, JOSD1, MAFF, CSNK1E, SLC16A8, TMEM184B, C22orf23, MIR659, MIR658, POLR2F, GALR3, ANKRD54, EIF3L, MICALL1,
H1-0, GCAT, BAIAP2L2, MIR3654, ZNF716, YWHAEP1, ZNF680, ZNF138, LOC641746, ZNF107, LINC01005, ZNF735, ZNF736, HAUS6, PON3, PPP1R9A, PON1, SOX10, MIR4534, TEAD4, ZNF479, SEPTIN14, VOPP1, EGFR-AS1, TUSC7,
ZNF141, NPTXR, DNAL4, SUN2, PICK1, LOC100287704, ZNF733P, ZNF727, SLC12A2-DT, NTN4, SPMIP7, GTPBP1, ZPBP, FEM1A, TMTC1, LANCL2, MIR3147, C6orf52, PLEKHG3, FFAR3, COBL, EGFR, MDFI, IKZF1, KCND2,
KCNJ4, TRIOBP, OR5P2, THSD4, TMEM201, EPHA5, SLC25A33, SASH1, WDR72, MST1P2, GRB10, AMY2A, CSMD3, BCRP2, CROCCP2, SKAP1, SNX29, PEX14, ZMAT4, SLC25A37, NBPF1, PLA2G6, TMEM236, MIR511, MTUS2,
ATG7, SHLD2P1, MRC1, ZNF679, SLCO3A1, LOC728323, DNAJC24, PRKG1, MOXD1, ESPNP, CLSTN2, TSNARE1, STXBP6, LRP1B, LOC284294, DOCK4, APOBEC3A, ZNF385D, POM121L8P, APC, OCLN, ZNF438, CNTNAP3B, ADAMTSL3, TRG-AS1,
LCE1D, TAF4
